Organism: Schizosaccharomyces pombe
Source: Gene Ontology annotations
Aspect: biological process
Evidence codes: IBA biological aspect of ancestor; IDA direct assay

Genes annotated directly (3):
- dmc1 (RecA family recombinase DMC1): involved in, IDA PMID:32414915
- mcp7 (protein Mcp7): involved in, IDA PMID:32414915
- meu13 (TBPIP family protein): involved in, IDA PMID:32414915; IBA

Complexes and other annotated entities (1):
- HOP2-MND1 recombination assembly factor complex: involved in, IDA PMID:32414915

GO term: meiotic strand invasion involved in reciprocal meiotic recombination
The cell cycle process in which double strand breaks are formed and repaired through a double Holliday junction intermediate resulting in meiotic recombination. Meiotic recombination is the cell cycle process in which double strand breaks are formed and repaired through a double Holliday junction intermediate.
Identifier: GO:0010774
Parent terms: is a meiotic strand invasion; part of reciprocal meiotic recombination
